# STAT4 (signal transducer and activator of transcription 4)

Organism: Homo sapiens
Source: ChEA3 tissue library, pancreas
Content: genes co-expressed with the factor in samples of this tissue

Co-expressed genes (300):
SAMD3, PARP8, USP25, FBXW7, PHC3, USP15, KLF12, KAT6A, SENP6, SYNE1, CYFIP2, HECW2, SNTG2, PNRC1, NEK1, XRN1, EIF4E3, RASGRP1, DENND4A, RABEP1, YY1AP1, BRAP, LDB2, INO80D, EPS15,
SMAP2, GPRIN3, HELZ, PRKCH, RSBN1, ABCB4, TCP11L2, ZCCHC2, SH3BP5, MAN1A2, MIER1, GRK3, SSH2, ELK4, CNOT6L, TRAF3IP3, TET2, IPCEF1, RAB8B, GZMB, ZEB1, ZNF148, CX3CR1, DOCK10, IKZF1,
GIMAP7, NCOA1, PDE4D, GPR65, MARCHF1, TBX21, PHF3, C1orf162, ELF1, CEP85L, TIAM1, CD247, CRNKL1, CCDC178, ANKRD44, CD160, MARF1, NFATC2, TRAT1, CD180, FGFBP2, RP11-403I13.4, ARHGAP25, RASSF5, GIT2,
CD52, FAM13B, UBR2, ERG, SLC8A3, GIMAP4, AC013264.1, GVINP1, VCPIP1, CD48, PCMTD1, FASLG, PREX2, GZMH, FOXN3, FAM117B, LCP2, CYTIP, IFNG, FCRL6, CDC14A, NKG7, ARHGAP15, GZMA, SASH3,
ZNF484, GIMAP6, ZNF75A, PTPN4, TAGAP, CCDC7, USF3, GYPB, PDK3, KDM7A, C1orf21, CLEC10A, PTPN22, C1DP5, ITPR1, TRGC1, CDC42SE2, ZNF267, SH2D1A, ATXN1, GIMAP5, CEP120, MBD2, BBS9, EVI2B,
PRF1, TNMD, SAMSN1, LYST, DOCK8, FAM107A, TRAK2, UBASH3A, TRAC, APBB1IP, LAX1, SOS2, HERC1, THEMIS, BICRAL, ZNF407, GNLY, ARHGEF6, SETD2, GAPT, AKT3, AL356053.1, MBNL3, PRKD3, PCM1,
USP3, RAPGEF6, GOLGA8O, PIK3CG, RP11-213G2.3, ZCCHC7, PRKCQ, RBM23, ANKRD17, LIN54, CDYL, RELL1, IRF4, H4C13, INVS, EPB41, BBOF1, GIMAP8, FLACC1, KDM4C, PTPRCAP, SETBP1, CEACAM21, AC007256.5, NHSL2,
LCP1, GKAP1, TBCEL, CD2, RP11-206L10.8, NFATC3, NLK, ZNF831, H2AC8, ELF2, AL078584.1, CD86, BRAF, ZC3H6, IL16, RP11-849F2.7, SFMBT2, MYCBP2, DOCK2, JAK2, VAV3, BCL2, GLT1D1, DNASE1L3, NCR3,
TNFSF8, TXK, CYRIA, TPTE2P5, GIMAP2, BTLA, PLEK, SKAP1, RCSD1, LY86, KLRC4-KLRK1, PDS5B, SGMS1, PIK3C3, KLRB1, C1orf115, SNX20, PYHIN1, UTS2, FUT7, HCLS1, GPR174, AC093642.5, RICTOR, EMB,
FIP1L1, GNGT2, CELF2, STX11, KAT2B, C19orf38, EPB41L3, STK17B, MORC3, TIPE2, MTSS1, TMEM170B, SLAMF6, ERCC6L2, BACH2, CST7, FCGR3A, AIF1, GYPA, ARL11, FYB1, TMEM71, SETX, RIPOR2, CCL14,
CD244, KMT2C, NRIP1, VPS13A, PPP1R16B, ZEB2, TRGV8, MNDA, SATB1, MEOX2, MXD1, UBE2Q2, GALNT13, ABCD2, PKIA, RAB2B, RASSF2, CSNK1G3, MCPH1, AK9, KLHL8, DENND1B, R3HCC1L, ARHGEF3, ZNF366,
H2AC20, TFEC, RC3H1, MAP2K4, NCKAP1L, H1-3, PHF11, CNOT4, RASA2, CCSER2, ZNF441, TUT7, JAML, OMA1, MAPRE2, H3C11, TRGV7, PTPRC, CLEC4A, SETDB2, ZFAND4, MRFAP1L1, RP4-777O23.3, GNG2, FLI1
